Set: HEMIHYPERPLASIA, ISOLATED
Species: Homo sapiens
Database: Enrichr library DisGeNET
Set type: genes associated with a disease
Resource: https://www.disgenet.org

Genes (9):
- PIK3CA (phosphatidylinositol-4,5-bisphosphate 3-kinase catalytic subunit alpha)
- KCNQ1OT1 (KCNQ1 opposite strand/antisense transcript 1)
- AFP (alpha fetoprotein)
- CDKN1C (cyclin dependent kinase inhibitor 1C)
- IDUA (alpha-L-iduronidase)
- SHBG (sex hormone binding globulin)
- IGF2 (insulin like growth factor 2)
- H19 (H19 imprinted maternally expressed transcript)
- HSD17B1 (hydroxysteroid 17-beta dehydrogenase 1)
